Mouse 307 L5 NP CTX
Mus musculus, Enrichr library Allen Brain Atlas 10x scRNA 2021

Set type: marker genes of a cell type
Resource: https://portal.brain-map.org/

Up-regulated or higher (14):
- Fabp3 (fatty acid binding protein 3, muscle and heart)
- Rnf152 (ring finger protein 152)
- Cdc5l (cell division cycle 5-like)
- Rnpep (arginyl aminopeptidase (aminopeptidase B))
- A330102I10Rik (RIKEN cDNA A330102I10 gene)
- Unc13b (unc-13 homolog B)
- Uqcrb (ubiquinol-cytochrome c reductase binding protein)
- Xkr6 (XK related 6)
- Scg3 (secretogranin III)
- Stard5 (StAR related lipid transfer domain containing 5)
- Gm28905 (predicted gene 28905)
- Traip (TRAF-interacting protein)
- Wls (wntless WNT ligand secretion mediator)
- Plcxd2 (phosphatidylinositol-specific phospholipase C, X domain containing 2)

Down-regulated or lower (32):
- Astn1 (astrotactin 1)
- Atp8a1 (ATPase phospholipid transporting 8A1)
- Auts2 (autism susceptibility candidate 2)
- Cacna1b (calcium channel, voltage-dependent, N type, alpha 1B subunit)
- Caln1 (calneuron 1)
- Cit (citron)
- Dpp10 (dipeptidylpeptidase 10)
- Eef1a2 (eukaryotic translation elongation factor 1 alpha 2)
- Fam171b (family with sequence similarity 171, member B)
- Gabra2 (gamma-aminobutyric acid type A receptor subunit alpha 2)
- Gap43 (growth associated protein 43)
- Gpm6b (glycoprotein m6b)
- Hycc2 (hyccin PI4KA lipid kinase complex subunit 2)
- Kctd16 (potassium channel tetramerisation domain containing 16)
- Ly6h (lymphocyte antigen 6 family member H)
- Mctp1 (multiple C2 domains, transmembrane 1)
- Mpped1 (metallophosphoesterase domain containing 1)
- Mtch1 (mitochondrial carrier 1)
- Nedd4l (neural precursor cell expressed, developmentally down-regulated gene 4-like)
- Pde1a (phosphodiesterase 1A, calmodulin-dependent)
- Pea15a (proliferation and apoptosis adaptor protein 15A)
- Ptprj (protein tyrosine phosphatase receptor type J)
- Rab3c (RAB3C, member RAS oncogene family)
- Ralyl (RALY RNA binding protein-like)
- Rere (arginine glutamic acid dipeptide (RE) repeats)
- Rprml (reprimo-like)
- Serp2 (stress-associated endoplasmic reticulum protein family member 2)
- Sorbs2 (sorbin and SH3 domain containing 2)
- Srgap3 (SLIT-ROBO Rho GTPase activating protein 3)
- Tmem132b (transmembrane protein 132B)
- Tmod2 (tropomodulin 2)
- Unc5c (unc-5 netrin receptor C)
